# ribose phosphate diphosphokinase complex

Organism: Schizosaccharomyces pombe
Source: Gene Ontology annotations
Aspect: cellular component
Evidence codes: IBA biological aspect of ancestor; IEA electronic annotation; ISO sequence orthology

A protein complex having ribose phosphate diphosphokinase activity.

Genes annotated directly (3):
- prs5 (ribose-phosphate pyrophosphokinase Prs5): part of, ISO; IEA
- SPOM_SPAC4A8.14 (ribose-phosphate pyrophosphokinase): part of, IBA; IEA
- SPOM_SPCC1620.06C (ribose-phosphate pyrophosphokinase): part of, ISO; IEA

Identifier: GO:0002189
Synonyms: phosphoribosylpyrophosphate synthetase complex; PRPP synthetase complex
Parent terms: is a transferase complex, transferring phosphorus-containing groups
